GO term: cellular response to pH
Species: Candida albicans SC5314
Database: Gene Ontology annotations
Description: Any process that results in a change in state or activity of a cell (in terms of movement, secretion, enzyme production, gene expression, etc.) as a result of a pH stimulus. pH is a measure of the acidity or basicity of an aqueous solution.
Identifier: GO:0071467
Parent terms: is a response to pH; is a cellular response to abiotic stimulus
Child terms with annotated genes: cellular response to neutral pH (52); cellular response to acidic pH (4); cellular response to alkaline pH (17)
Aspect: biological process
Evidence codes: IBA biological aspect of ancestor; IDA direct assay; IEP expression pattern; IGI genetic interaction; IMP mutant phenotype

Genes annotated directly (23):
- CRK1 (cyclin-dependent serine/threonine protein kinase): acts upstream of or within, IMP PMID:12114968
- DAL81 (Dal81p): acts upstream of or within, IMP PMID:40846842
- DFG16 (Dfg16p): acts upstream of or within, IMP PMID:17367383 | involved in, IBA
- HOG1 (mitogen-activated protein kinase): acts upstream of or within, IMP PMID:16467475
- KER1: acts upstream of or within, IEP PMID:15289560
- MDS3 (Mds3p): acts upstream of or within, IMP PMID:12524333
- NUP85 (Nup85p): acts upstream of or within, IMP PMID:16087754
- PHR1 (Phr1p): acts upstream of or within, IMP PMID:20375342
- RIM101 (alkaline-responsive transcriptional regulator): acts upstream of or within, IDA PMID:12912891; IMP PMID:15554973; IMP PMID:15590834; IMP PMID:20375342; 2 more
- RIM13 (Rim13p): acts upstream of or within, IMP PMID:12819929; IMP PMID:20375342
- RIM20 (Rim20p): acts upstream of or within, IMP PMID:20375342
- RIM21 (Rim21p): acts upstream of or within, IMP PMID:12819929; IMP PMID:22427429 | involved in, IBA
- RIM8 (Rim8p): acts upstream of or within, IMP PMID:10601209; IMP PMID:20375342
- RIM9 (Rim9p): acts upstream of or within, IMP PMID:22381911
- SNF7 (ESCRT-III subunit protein): acts upstream of or within, IMP PMID:15371534; IMP PMID:16299290; IMP PMID:15590834; IGI with CGD:CAL0003879 PMID:15590834
- STP2 (Stp2p): acts upstream of or within, IMP PMID:40846842
- SUV3 (ATP-dependent RNA helicase): acts upstream of or within, IMP PMID:16087754
- TCC1 (Tcc1p): acts upstream of or within, IMP PMID:16998076
- VPS20 (ESCRT-III subunit protein): acts upstream of or within, IMP PMID:20581294
- VPS22 (ESCRT-II subunit protein): acts upstream of or within, IMP PMID:20581294
- VPS23 (ubiquitin-binding ESCRT-I subunit protein): acts upstream of or within, IMP PMID:15371534
- VPS28 (ESCRT-I subunit protein): acts upstream of or within, IMP PMID:15371534; IMP PMID:16299290
- VPS36 (ESCRT-II subunit protein): acts upstream of or within, IMP PMID:15371534; IMP PMID:20581294

Further genes annotated to more specific terms (59):
- DUR1,2 (bifunctional urea carboxylase/allophanate hydrolase)
- CUP2 (Cup2p)
- SEF1 (Sef1p)
- CTN3 (carnitine O-acetyltransferase)
- PTC8 (Ptc8p)
- HDA1 (histone deacetylase)
- NOT4 (CCR4-NOT core ubiquitin-protein ligase subunit)
- GPA2 (guanine nucleotide-binding protein subunit alpha)
- HAP5 (Hap5p)
- SOG2 (Sog2p)
- SNF2 (SWI/SNF catalytic subunit)
- SUR7 (Sur7p)
- HAP2 (Hap2p)
- SFL2 (Sfl2p)
- MVB12 (Mvb12p)
- SWI1 (Swi1p)
- SSU81 (osmosensor)
- BMH1 (14-3-3 family protein)
- SSK1 (mitogen-activated protein kinase kinase kinase)
- HYM1 (Hym1p)
- HGT1 (Hgt1p)
- SSY1 (Ssy1p)
- KRE5 (Kre5p)
- HAP43 (Hap43p)
- RBR1 (Rbr1p)
- EFG1 (KilA-N domain-containing central transcriptional regulator EFG1)
- MSS11 (Mss11p)
- PMT6 (dolichyl-phosphate-mannose-protein mannosyltransferase)
- SIT4 (type 2A-related serine/threonine-protein phosphatase)
- HGC1 (cyclin)
- HGT12 (Hgt12p)
- PGA59 (Pga59p)
- SRV2 (adenylate cyclase-binding protein)
- CAS4 (Cas4p)
- CSH3 (Csh3p)
- YAK1 (serine/threonine protein kinase)
- KIC1 (putative serine/threonine protein kinase)
- CCN1 (Ccn1p)
- ACH1 (acetyl-CoA hydrolase)
- ASC1 (40S ribosomal protein RACK1)
- GCN4 (amino acid starvation-responsive transcription factor)
- PMT4 (dolichyl-phosphate-mannose-protein mannosyltransferase)
- UME6 (Zn(II)2Cys6 transcription factor UME6)
- ALS1 (adhesin factor ALS1)
- NRG1 (Nrg1p)
- CRZ2 (Crz2p)
- CRZ1 (DNA-binding transcription factor)
- ATO5 (Ato5p)
- RGD1 (Rgd1p)
- OLE1 (stearoyl-CoA 9-desaturase)
- GDA1 (guanosine diphosphatase)
- MOB2 (Mob2p)
- TOP2 (DNA topoisomerase 2)
- MP65 (putative family 17 glucosidase)
- INP51 (phosphoinositide 5-phosphatase)
- CPH2 (Cph2p)
- CBK1 (serine/threonine protein kinase)
- PSD1 (phosphatidylserine decarboxylase 1)
- KEM1 (chromatin-binding exonuclease)
